Organism: Sus scrofa
Source: Gene Ontology annotations
Aspect: biological process
Evidence codes: IBA biological aspect of ancestor; IEA electronic annotation

Genes annotated directly (3):
- SDCCAG8 (SHH signaling and ciliogenesis regulator SDCCAG8): involved in, IBA
- STIL (STIL centriolar assembly protein): involved in, IBA
- HAUS7 (HAUS augmin like complex subunit 7): involved in, IBA

Genes annotated directly: involved in, IEA (4):
HAUS2, PAFAH1B1, GCC2, CDK5RAP2

Further genes annotated to more specific terms (70):
ARHGEF10, AURKA, BRCA2, BRSK1, C2CD3, CCDC57, CCDC61, CCP110, CDC20B, CDK2, CEP120, CEP135, CEP152, CEP192, CEP250, CEP295, CEP44, CEP63, CEP68, CEP72, CEP85, CETN1, CETN2, CETN4, CHD3,
CHORDC1, CKAP5, CNTLN, CNTROB, CPAP, CROCC, CTNNB1, DCTN1, DEUP1, DZIP1, FOXJ1, HAUS1, HAUS4, HAUS5, HAUS8, HEPACAM2, ITGB1BP2, KIAA1614, MCIDAS, NEK2, NIN, NPM1, NUP62, PARD6A, PARD6B,
PARD6G, PCM1, PDE4DIP, PITPNM3, PLK1, PLK4, POC1B, POC5, PPP1R12A, RBM14, RTTN, SAC3D1, SASS6, SGO1, SSX2IP, USP33, UVRAG, WDR62, WDR90, XRCC2

GO term: microtubule organizing center organization
A process that is carried out at the cellular level which results in the assembly, arrangement of constituent parts, or disassembly of a microtubule organizing center, a structure from which microtubules grow.
Identifier: GO:0031023
Synonyms: microtubule organising center organisation
Parent terms: is a microtubule-based process; is a cellular component organization; part of microtubule cytoskeleton organization
Child terms with annotated genes: centrosome cycle (68); ciliary basal body organization (4); centriole assembly (31)
